Organism: Homo sapiens
Source: Enrichr library Rare Diseases AutoRIF Gene Lists
Set type: genes associated with a disease
Resource: https://amp.pharm.mssm.edu/geneshot/

Genes (49):
TG LPA LAMP2 GLB1 HEXB POPDC1 MUC1 MSC IDS COIL SMPD1 C3 HEXA F2 AIF1 CTSA LTA GAL C7 ABO NEU1 ASAH1 CD36 CTNS SCARB2
FGG CTSD PPT1 MBP VMA21 EPO VMA22 CLN3 AGA C5 PRKN BCR NEU2 NAGA FOS SLC17A5 STAR NEU4 GBA1 CD33 C4B SLC35A1 NEU3 GNE

Gene set: Infantile sialic acid storage disorder
